# primary pigmented nodular adrenocortical disease

Organism: Xenopus tropicalis
Source: Alliance of Genome Resources disease annotations
Evidence codes: IEA electronic annotation

An adrenal cortex disease characterized by small to normal sized adrenal glands containing multiple small cortical pigmented nodules.

Associated genes (1):
- prkar1a (protein kinase cAMP-dependent type I regulatory subunit alpha): implicated via orthology, IEA based on Prkar1a (Mmu)

Further genes annotated to more specific terms (2):
- prkaca (protein kinase, cAMP-dependent, alpha catalytic subunit)
- pde8b (phosphodiesterase 8B)

Identifier: DOID:0060280
Synonyms: PPNAD
Parent terms: is a adrenal cortex disease
Child terms with annotated genes: primary pigmented nodular adrenocortical disease 1 (1); primary pigmented nodular adrenocortical disease 3 (1); primary pigmented nodular adrenocortical disease 4 (1)
